Organism: Homo sapiens
Source: Harmonizome dataset GO Biological Process Annotations 2023
Set type: biological process
Association: gene-biological process associations from curated gene annotations
Measurement: association by literature curation

Genes (27):
- TRIB3 (tribbles pseudokinase 3)
- SLC45A3 (solute carrier family 45 member 3)
- APOA5 (apolipoprotein A5)
- KLHL25 (kelch like family member 25)
- PDK4 (pyruvate dehydrogenase kinase 4)
- CEACAM1 (CEA cell adhesion molecule 1)
- UBR4 (ubiquitin protein ligase E3 component n-recognin 4)
- DCAF5 (DDB1 and CUL4 associated factor 5)
- ELOVL5 (ELOVL fatty acid elongase 5)
- MLXIPL (MLX interacting protein like)
- WDTC1 (WD and tetratricopeptide repeats 1)
- NR1H3 (nuclear receptor subfamily 1 group H member 3)
- ERLIN1 (ER lipid raft associated 1)
- APOC2 (apolipoprotein C2)
- APOC3 (apolipoprotein C3)
- APOA4 (apolipoprotein A4)
- KAT2B (lysine acetyltransferase 2B)
- SIRT2 (sirtuin 2)
- LPGAT1 (lysophosphatidylglycerol acyltransferase 1)
- ACADVL (acyl-CoA dehydrogenase very long chain)
- EIF6 (eukaryotic translation initiation factor 6)
- MID1IP1 (MID1 interacting protein 1)
- APOC1 (apolipoprotein C1)
- NR1H2 (nuclear receptor subfamily 1 group H member 2)
- ERLIN2 (ER lipid raft associated 2)
- ACADL (acyl-CoA dehydrogenase long chain)
- BRCA1 (BRCA1 DNA repair associated)

Set: regulation of fatty acid biosynthetic process
Any process that modulates the frequency, rate or extent of the chemical reactions and pathways resulting in the formation of fatty acids, any of the aliphatic monocarboxylic acids that can be liberated by hydrolysis from naturally occurring fats and oils. (Gene Ontology, GO_0042304)
Link: http://amigo.geneontology.org/amigo/term/GO_0042304
